Heart Left Ventricle Hypertrophy MP:0002625
Mus musculus, Enrichr library MGI Mammalian Phenotype Level 4 2024

Set type: genes associated with a phenotype
Resource: http://www.informatics.jax.org/

Genes (60):
Abca1, Adamts6, Ap2b1, Arb2a, Atp2a2, Casq2, Cav1, Cav3, Chga, Ckmt2, Ctsl, Dnah11, Dnah5, Dsc2, Egfr, Foxj1, Gaa, Gla, Hdac9, Hey2, Hmga1, Hras, Ier3, INS, Irx4,
Itgb3, Klf15, Lama4, Lamp2, Lep, Lepr, Lox, Lrp2, Mapk7, Mb, Mybpc3, Myh6, Mylk3, Ndst1, Nos1, Nos3, Nppa, Pfkm, Plat, Pkd1, Ptpn11, Robo1, Rreb1, Ryr2, Slc8a1,
Sos1, Synm, Tal1, Tnnc1, Trappc10, Trim63, Ttn, Vav2, Vav3, ZNF416
